SP3 (Sp3 transcription factor)
Homo sapiens, ChEA3 tissue library, hematopoietic

Content: genes co-expressed with the factor in samples of this tissue

Co-expressed genes (300):
FAM90A2P, AC018735.1, CTD-3233P19.8, CIMAP1C, PLP1, SIRT1, GNAI1, GOLGA6L3P, UCK2, FAM90A17, API5, ZBTB45, ENOPH1, ZNF667, ZNF729, ARHGEF9, ZNF550, RP11-356M20.1, RIGI, LRSAM1, FAM76B, TGS1, NOX1, RPL6P30, SPIDR,
RNF7P1, LRP11, HACD4, DDX3X, CTC-479C5.11, KLF13, NUFIP2, SPDYE12, SART1, ZNF214, PURB, HMGB1P36, IRF2BP2, DYNC1I1, RP5-1061H20.3, HIPK1, TRIM47, AGPAT4, CDKN1B, H1-10, HNRNPL, WASH5P, CDK5RAP1, ARL6IP6, PRP4K,
ITPRID2, SGSM2, CIC, FZR1, GOLGA6L4, SFPQ, BRD2, FBRS, RPS26P43, TRA2B, CCNL1, RP11-498M14.1, GTPBP1, ZBTB33, LEMD2, ZBTB9, NR1D2, EIF5AP4, KIF5B, UBQLN1, CHPF2, KLHL11, ZDHHC20, PLEKHM2, KMT2D,
KDM5C, PREX1, GRK2, LTB4R2, WASH2P, SF1, TPT1, EIF4G2, POM121C, PPP3R1, KRT8P46, RAB35, RP11-958N24.1, MARCKSL1P1, SP1, KHNYN, CLASRP, RAB8B, WASH7P, RPL26, SRRM2, DCAF15, UBE2D3, ANAPC2, SUN2,
SLC6A6, PKD1P1, FMNL1, MCL1, ARHGEF2, PLCG2, SRSF5, MAP3K1, AC004893.10, MAPK8IP3, INPP5D, DYRK1A, PNPLA2, CYTH3, ELF4, IGFBP6, TSNAX, RPS24, HNRNPUL1, FOSL2, ZFP91, REXO1, ARL8A, HNRNPK, TMEM259,
CHMP4B, ANXA1, TXNIP, RP11-1212A22.1, CSDE1, PTP4A2, AC093162.5, TMEM123, FURIN, RORC, ARHGAP4, DOCK2, RP11-281O15.2, SMARCD1, CSRNP1, MEF2D, MARK2, PBX2, MED13L, SH3BP5L, MYH9, LL22NC03-84E4.8, AKAP8L, DDX52, UBAP1,
RP11-23A22.1, SBNO2, ZNF646, JUNB, RIMBP3C, API5P1, CRY1, ATXN7L3, MAPKAPK2, PICALM, DENND3, PALM2AKAP2, RP11-114F3.5, EFHD2, SERTAD2, INPPL1, CPS1, MAFK, ZNF787, AC124914.3, PPTC7, TET3, ATXN1L, TMEM216, EIF4H,
DDX17, GNA13, ISY1-RAB43, FAM53B, RP11-94D20.1, FLNA, MEX3C, BACH1, ESYT2, MACROH2A1, TMPPE, CYTH1, RP11-488L18.4, PIM3, MBD6, CICP14, RP11-16L9.1, RPL23AP42, CEACAM4, NOTCH1, WDR82, CEP128, PANK3, ARHGAP45, TRAV22,
ATP11B, NDUFB4P6, AHR, FCGR1CP, PPP1R18, FREY1, AHNAK, LENG8, RNF166, OR2C3, FUT4, FOXO4, B3GNT5, CREG1, ZER1, CHD3, CSNK1G2, SNX18, OSGIN2, IGLVIVOR22-2, TMEM181, MAF1, NOP9, SBF1, C5orf24,
PPP1R15A, BTG1, KLHL15, GNA15, GRK6, NBEAL2, TGOLN2, ATP2A2, NPEPL1, LIMD2, H2AC21, PTP4A1, YBX1, HDGF, SPI1, DDX39B, ZC3H12A, HLA-B, CHMP4BP1, MIDN, DNAJB2, NUMA1, FAM168B, MBNL1, MKNK2,
TLR2, UBALD1, RPL6, TEPSIN, HMGN1, YKT6, ARHGAP33, MFSD1, GRB10, MAP3K4, NFIL3, ETS2, UBR4, RPS20P35, MTPN, ILF3, RASAL3, BTG2, EHBP1L1, ATF4, MTA2, RALGDS, ACIN1, SNRNP70, HDAC10,
THRA, DPH7, EMB, IRS2, JUND, DIAPH1, AP5Z1, DLST, INO80E, RASGRP2, PPP6R2, MYO15B, H2AC20, PPP1R9B, GMIP, NRSN1, RAPGEF1, CSGALNACT2, UBC, ZNF316, PTGER4, TLE6, OGFR, RAB5C, ABHD17A
